Phenotype: abnormal cytoplasmic interphase microtubule nucleation
Species: Schizosaccharomyces pombe
Database: PomBase single-locus phenotype annotations
Description: A microtubule cytoskeleton organization phenotype observed in the vegetative growth phase of the life cycle in which nucleation of cytoplasmic microtubules is abnormal during interphase of the mitotic cell cycle. Normally, microtubules are nucleated from interphase microtubule organizing centers (iMTOCs) and from the cytoplasmic face of the spindle pole body (SPB).
Identifier: FYPO:0000234
Synonyms: abnormal cytoplasmic interphase microtubule nucleation during vegetative growth; abnormal cytoplasmic microtubule nucleation during interphase of mitotic cell cycle; abnormal cytoplasmic microtubule nucleation during mitotic interphase; abnormal interphase cytoplasmic microtubule nucleation; abnormal interphase microtubule nucleation
Parent terms: is a abnormal microtubule nucleation during vegetative growth
Child terms with annotated genes: abolished cytoplasmic interphase microtubule nucleation (2)

Genes whose perturbation gives this phenotype (3):
- mto1 (gamma tubulin complex linker Mto1): mto1delta (deletion, microscopy) PMID:15004232
- mzt1 (putative mitotic spindle organizing protein Mzt1): mzt1+ (wild_type, Knockdown, microscopy) PMID:24006493
- rsp1 (random septum position protein, DNAJ domain protein Rsp1): rsp1delta (deletion, microscopy) PMID:30427751

Further genes annotated to more specific terms (1):
- mto2 (gamma tubulin complex linker Mto2)
